microRNA set: GO0015813 l glutamate transport
Species: Homo sapiens
Database: miEAA, miRWalk GO mature

microRNAs (16):
- hsa-let-7b-5p
- hsa-let-7c-5p
- hsa-let-7f-5p
- hsa-miR-1-3p
- hsa-miR-10a-5p
- hsa-miR-145-5p
- hsa-miR-155-5p
- hsa-miR-16-5p
- hsa-miR-183-5p
- hsa-miR-186-5p
- hsa-miR-26b-5p
- hsa-miR-30c-5p
- hsa-miR-31-3p
- hsa-miR-562
- hsa-miR-766-3p
- hsa-miR-98-5p
